Organism: Homo sapiens
Source: DisGeNET, all sources
Class: Congenital Abnormality

Score 0.3 or more (4):
- ABL1 (ABL proto-oncogene 1, non-receptor tyrosine kinase)
- TFAP2B (transcription factor AP-2 beta)
- TFAP2A (transcription factor AP-2 alpha)
- TBX22 (T-box transcription factor 22)

Score 0.1 to 0.3 (151):
IGF2, ALX3, ATRX, BRCA1, BRAF, CDC6, CDC42, CDH1, CSNK2A1, DDX11, DLX3, DSP, DVL1, DVL3, EZH2, BPTF, GPC4, FGD1, GCK, GJA1, HNRNPK, IGF1, IGF1R, INS, PDX1,
SNHG14, KCNJ11, LMNA, SMAD4, NDN, NEK1, NPR2, ROR2, PAH, PAX3, PDE6D, PIK3R1, POLE, POR, MAP2K1, PTPN11, DPF2, RPL10, SNRPN, SOX4, SOX5, SOX11, SSR4, ABCC8, MAP3K7,
TBX5, TCF4, TNNT3, TRIO, TTPA, WNT5A, WNT7A, MKRN3, PCGF2, ALX1, RBM10, KDM5C, SMC1A, NAA10, OFD1, CDK10, CDK13, DCHS1, CACNA1G, HERC2, RAB11B, NOG, TRIP12, PIGL, PUM1,
CEP57, KIAA0753, MED12, HUWE1, MKRN3-AS1, ALG3, CD96, SF3B4, IRX5, ZMPSTE24, COG5, SLC35A1, COLEC10, STAMBP, PUF60, CHSY1, SPART, MED13L, CLCF1, NPAP1, POC1A, SIN3A, NSMF, TCTN3, KIFBP,
PHGDH, INTU, PGAP2, CCDC22, ANKRD11, NIN, TMEM216, POMP, MAGEL2, BCOR, NCAPG2, MKS1, PHIP, YY1AP1, SLC29A3, PIGV, IFT122, ERMARD, MCTP2, KIF15, NUP107, SNX14, WDR35, TRPV4, PIEZO2,
XYLT1, NXN, CPLANE1, FAT4, FBXO11, CLPB, ITCH, SPRTN, BLTP1, TRAF7, COG8, PIGO, PIGY, G6PC3, PGAP3, PWAR1, CKAP2L, ESCO2, ARID2, PIGW, FAM149B1, SNORD115-1, HEPHL1, KIF7, PWRN1,
SNORD116-1

Score below 0.1, mostly text-mined (5):
- FGFR2 (fibroblast growth factor receptor 2)
- KCNJ2 (potassium inwardly rectifying channel subfamily J member 2)
- TGDS (TDP-glucose 4,6-dehydratase)
- PHF6 (PHD finger protein 6)
- WDR20 (WD repeat domain 20)

Disease: Clinodactyly of fingers
UMLS: C0265610
